Organism: Homo sapiens
Source: MSigDB 2026.2.Hs, GO biological process

Members (14):
- ARHGEF2 (Rho/Rac guanine nucleotide exchange factor 2)
- RGS14 (regulator of G protein signaling 14)
- PARD3 (par-3 family cell polarity regulator)
- GPSM2 (G protein signaling modulator 2)
- GPSM1 (G protein signaling modulator 1)
- TEAD3 (TEA domain transcription factor 3)
- GOLGA2 (golgin A2)
- SOX5 (SRY-box transcription factor 5)
- POU5F1 (POU class 5 homeobox 1)
- FGF13 (fibroblast growth factor 13)
- RAB10 (RAB10, member RAS oncogene family)
- DOCK7 (dedicator of cytokinesis 7)
- INSC (INSC spindle orientation adaptor protein)
- ING2 (inhibitor of growth family member 2)

Gene list: GOBP_ASYMMETRIC_CELL_DIVISION
asymmetric cell division
Exact source: GO:0008356
